Organism: Homo sapiens
Source: ChEA3 tissue library, retina
Content: genes co-expressed with the factor in samples of this tissue

Co-expressed genes (300):
ZNF672, KANK1, P4HTM, ZNF853, REPIN1, GDPD5, KCNQ1, DPP7, ANAPC2, CHKA, NDUFV1, SCAP, POMGNT2, PEX11G, PGAP2, GPSM1, PTDSS2, ECH1, BAIAP2L2, ECHDC3, SEMA3B, SCARB1, SLC16A1, FAM53B, TMEM139,
MYO7A, CA9, FAAH, DCPS, CACFD1, ST3GAL4, THA1P, PLAAT3, H2AC25, GSTP1, ENDOG, ROR2, HEXIM2, ASPSCR1, IL17REL, BAIAP2, DNPH1, MRPS18A, DMAC1, ERMP1, DEAF1, TMEM9, CLDN3, EMC10, ALDH3B1,
TSPAN9, PTPN6, AMIGO3, HMGB3P22, LRRC61, JTB, PRMT6, FBXW9, IFI30, SSNA1, ACADS, AGBL5, TMEM86A, LGALS3BP, RPRM, NPAS1, HSD17B8, VPS51, PMF1, ABHD14B, BBLN, NAXE, TXNDC11, TMEM205, XXBAC-BPG181B23.6,
PGAM2, DDX49, TPRN, ABCF3, ECSIT, LMF1, HIGD2A, SLC26A11, TNK1, SLC7A4, NDUFB4, C17orf107, TMEM147, SNAP47, PIP5K1C, ESPNL, PUF60, SLC2A1, DOK7, CYP27A1, OBSCN, AQP11, ARV1, NUDT14, MTSS2,
IRF7, RHOBTB2, LRRN2, TSTD1, TEX264, WNT11, TMEM151A, SRMS, THAP7, GLMP, CYB5R1, TRAPPC6A, ZNF513, PHYHD1, PRR5, DUSP16, CHID1, CNPY3, CDKN1C, HACL2, ZDHHC4, KCNQ4, GPAA1, SPNS2, BRF1,
CNNM3, C9orf50, PWWP2B, SELENBP1, LDHAL6B, TSPAN15, TTC38, FIS1, EXOSC4, CDK18, ITPK1, SNX25, RPL23AP42, WDR24, ATRAID, DIPK1B, PEX6, NEURL2, ART5, CD320, LCN12, GDF1, MPI, SNTA1, B4GALT3,
DHRS3, LINC03040, MYRF, GSX2, GOLT1A, PDPN, ABHD14A, BSG, NDUFA7, MCRIP2, PRMT7, UCK1, CERS4, SLC33A2, TSPAN10, ADAMTSL2, RHBDD3, ZMYND15, SFTPD, TM7SF2, VPS18, PDK2, SIL1, TIMM8B, HDAC11,
FCGRT, ULK1, IPO13, SLC4A2, TREX1, RPS28, CERS1, ZBTB47, GAA, COL9A3, USP19, FARSA, NLRX1, NDUFC2, THEM6, CRB3, RENBP, CAMSAP3, C16orf96, CYB561D2, SLC45A4, LIPE, RNF13, TEX2, SLC46A1,
DNAAF8, NHERF1, DNAJC4, FUOM, DGCR6L, TYR, SARDH, ABCA2, SPNS3, LARGE2, OGDHL, NDUFB11, ALG12, SFRP5, SMIM1, GPANK1, OGDH, PIGS, MFRP, PLCD1, EEFSEC, KLHL31, MYO1E, COX8A, CBX3P7,
UNC13D, TNFRSF14, SELENOW, IFTAP, SLC45A2, AC012314.1, AC012314.2, AC012314.3, AC012314.4, AC012314.5, AC012314.6, CLDN19, SLC29A4, GEMIN8P4, SERPINF2, PHPT1, ZFYVE19, TOM1, C16orf86, METTL25B, TTLL12, IL17RE, PLTP, ASPG, SPTBN2,
PMEL, POLL, BIRC7, ITGB4, RPL18A, EEIG1, CDH3, ACY1, ADRA2C, GHDC, DVL3, BTD, GORASP1, MED11, FZD8, NAGLU, RNF40, PAK6, TMEM94, AC007325.2, RDH5, NDUFB7, PTGDS, NDUFA13, HDDC3,
CCDC51, TMEM255A, ABCD1, S1PR4, PTK2B, DAAM2, HDHD3, SCAMP3, SULF1, IP6K1, PRDM16, YIF1A, ACO2, KLK11, CYB5R2, LRP3, AVPI1, SLC16A8, LRRC56, CYB5D2, IGFALS, RCCD1, MON1A, TTLL4, CPVL

Transcription factor: GTF2IRD1 (GTF2I repeat domain containing 1)
